# heterocycle metabolic process (GO:0046483)

Organism: Rattus norvegicus
Source: miEAA, GO Annotations indirect mature

microRNAs (2):
rno-miR-132-3p, rno-miR-212-3p
